GOBP_REGULATION_OF_EXTRINSIC_APOPTOTIC_SIGNALING_PATHWAY_IN_ABSENCE_OF_LIGAND
Homo sapiens, MSigDB 2026.2.Hs, GO biological process

regulation of extrinsic apoptotic signaling pathway in absence of ligand

Exact source: GO:2001239

Members (27):
GATA1, NRG1, TNF, MAP2K5, BCL2, KLF4, CSF2, IFI6, PPP2R1B, UNC5B, HTRA2, BCL2L1, INHBA, SNAI2, MAPK7, RIPK1, TERT, IL1B, HSPA1A, AKT1, HSPA1B, IL1A, GDNF, MCL1, RET,
PF4, FYN
